PMC5752532-oncotarget-08-109436-s005.xlsx-Up-Nuclear Acids Research
Homo sapiens, Enrichr library Rummagene signatures

Study: PMC5752532
Set type: gene sets mined from supplementary tables of open-access papers
Resource: https://rummagene.com/

Labelled up (12):
BLM, BUB1, CDK1, KIF14, KIF23, MAD2L1, MCM3, RAD1, RAD54L, RFC4, TYMS, UCK2
